Organism: Xenopus tropicalis
Source: Gene Ontology annotations
Aspect: biological process
Evidence codes: IBA biological aspect of ancestor

Genes annotated directly (1):
- wars2 (tryptophanyl tRNA synthetase 2, mitochondrial): involved in, IBA

GO term: mitochondrial tryptophanyl-tRNA aminoacylation
The process of coupling tryptophan to tryptophanyl-tRNA in a mitochondrion, catalyzed by tryptophanyl-tRNA synthetase. In tRNA aminoacylation, the amino acid is first activated by linkage to AMP and then transferred to either the 2'- or the 3'-hydroxyl group of the 3'-adenosine residue of the tRNA.
Identifier: GO:0070183
Parent terms: is a tryptophanyl-tRNA aminoacylation; is a tRNA aminoacylation for mitochondrial protein translation
